Organism: Homo sapiens
Source: Harmonizome dataset DisGeNET Gene-Disease Associations
Set type: disease
Association: gene-disease associations curated from genetic association studies
Measurement: genetic association by data aggregation from genome-wide association and other genetic association studies

Genes (10):
- MAPK1 (mitogen-activated protein kinase 1)
- EPHB2 (EPH receptor B2)
- CDKN2A (cyclin dependent kinase inhibitor 2A)
- SLC45A2 (solute carrier family 45 member 2)
- ELAVL2 (ELAV like RNA binding protein 2)
- NIPSNAP2 (nipsnap homolog 2)
- RHCE (Rh blood group CcEe antigens)
- MC1R (melanocortin 1 receptor)
- CLN3 (CLN3 lysosomal/endosomal transmembrane protein, battenin)
- BRAF (B-Raf proto-oncogene, serine/threonine kinase)

Set: Skin/Hair/Eye Pigmentation
Link: https://www.disgenet.org/browser/0/1/0/C1849452
